NH2dAdo
Homo sapiens, Probes & Drugs

Targets (5):
- ADK (adenosine kinase): biochemical pActivity 6.77; cellular pActivity 5.2
- ADOK: biochemical pActivity 5.1
- ADORA2A (adenosine A2a receptor): cellular pActivity 6.31
- ADORA3 (adenosine A3 receptor): cellular pActivity 6.37
- AHCY (adenosylhomocysteinase): biochemical pActivity 4.12
